GO term: positive regulation of aortic smooth muscle cell differentiation
Species: Rattus norvegicus
Database: Gene Ontology annotations
Description: Any process that activates or increases the frequency, rate or extent of aortic smooth muscle cell differentiation.
Identifier: GO:1904831
Synonyms: up regulation of aortic smooth muscle cell differentiation; up-regulation of aortic smooth muscle cell differentiation; upregulation of aortic smooth muscle cell differentiation
Parent terms: is a regulation of aortic smooth muscle cell differentiation; is a positive regulation of vascular associated smooth muscle cell differentiation
Regulates: positively regulates aortic smooth muscle cell differentiation
Aspect: biological process
Evidence codes: IDA direct assay; ISO sequence orthology

Genes annotated directly (4):
- Cth (cystathionine gamma-lyase): involved in, ISO
- Efemp2 (EGF-like fibulin extracellular matrix protein 2): involved in, ISO
- Mir322 (microRNA 322): involved in, IDA PMID:23447642
- Mir322-2 (microRNA mir-322-2): involved in, IDA PMID:23447642
